negative regulation of oxidoreductase activity
Homo sapiens, miEAA, miRPathDB GO Biological process mature

microRNAs (1):
hsa-miR-199a-5p
